Organism: Homo sapiens
Source: Harmonizome dataset GO Molecular Function Annotations 2023
Set type: molecular function
Association: gene-molecular function associations from curated gene annotations
Measurement: association by literature curation

Genes (7):
- SESN2 (sestrin 2)
- GLUD1 (glutamate dehydrogenase 1)
- SESN1 (sestrin 1)
- UBR1 (ubiquitin protein ligase E3 component n-recognin 1)
- SESN3 (sestrin 3)
- GLUD2 (glutamate dehydrogenase 2)
- UBR2 (ubiquitin protein ligase E3 component n-recognin 2)

Gene set: leucine binding
Interacting selectively and non-covalently with 2-amino-4-methylpentanoic acid. (Gene Ontology, GO_0070728)
Link: http://amigo.geneontology.org/amigo/term/GO:0070728
